# ZNF334 (zinc finger protein 334)

Organism: Homo sapiens
Source: ChEA3, GTEx co-expression library
Content: the 300 genes whose expression follows the factor's most closely across GTEx samples

Co-expressed genes (300):
MKRN7P, POGZ, RIC3, MATCAP1, GPRASP1, TDRP, ZNF793, CIRBP, RBM4B, MELTF-AS1, TUBGCP6, TSC1, SLC25A27, ZNF497, L3MBTL1, CAPRIN2, ZNF248, EML5, ZNF135, NINL, OSGEP, ZNF226, ZNF493, GOLGA8A, SNRNP70,
SH2B1, ZNF638, C2CD5, ZNF177, LINC02449, ZNF528, CROCCP3, RING1, ZNF540, ING5, EPM2AIP1, SYT14, PHC1, PPP1R3E, DDX17, MORN1, TTC3, LUC7L3, P4HTM, ATN1, RABL2B, ZNF606, DENND6B, ZNF780B, CDRT4,
CPLANE1, CCDC57, SUPT7L, TSC2, MTERF4, CELF6, MZF1, ZNF83, TNRC6A, DTX3, EME2, ZNF594, PNISR, SLC2A11, LUC7L, TMEM120B, DMTF1, ZNF875, ANKS3, SYNE4, CEP290, ARMCX4, ICA1L, ZMAT1, LINC00665,
MAPK8IP3, LENG8, HECTD4, PCDHA2, BBS1, UPF3A, ZNF37A, TARBP1, ZNF418, MRNIP, ZNF37BP, DMAP1, SYNE1, PCNX2, AHI1, TIA1, ZC3H7B, PAN2, FAM218A, CLUL1, GOLGA8B, MAP3K12, GPR173, ZNF605, WDR6,
QTRT1, PABPN1, ZNF789, CTBP1, THOC1, CDK5RAP3, GRIPAP1, UNC80, NEIL1, RTL5, TRO, CADM1, ZNF157, WDR17, ZNF133, C10orf95-AS1, SAFB2, KLF3-AS1, FRMPD3, SMARCC2, IFT140, NDUFA6-DT, BLTP1, ZNF518A, VARS2,
PCLO, PPIP5K1, NISCH, UNC79, TRMT9B, NKIRAS2, ZRANB2, ABCB8, ZNF721, CCDC183-AS1, PATZ1, IFT172, TTC8, RUSF1, KCNC3, PRRT2, SALL2, STXBP5L, FBXO44, PLXNA3, ZNF862, ZNF529, ARHGAP33, ZNF23, BRF1,
ZSCAN26, GATD1, KNDC1, CELSR3, CCNL2, CUL7, FAM153B, ZNF767P, LRRC37A3, KLHL3, DROSHA, ZNF471, DZANK1, SPIN3, DRC4, HDAC6, MEG3, IGDCC3, DNAJC27-AS1, ZSCAN1, ZNF667, KPNA5, SRGAP3, NPDC1, EXOC7,
ZNF182, STX16, TP53BP1, RALGPS1, PCED1A, TPCN1, SCNN1D, LAS1L, MAPK8, ZNF302, MAMDC4, ZNF585B, RABL2A, SSPOP, PPM1H, ZNF76, GPRASP2, GRM6, CDYL, ZNF692, ABCC8, SOX12, ZDBF2, PRRC2B, ZNF549,
ATP8A2, GNB5, RBM26, NTN5, ZGLP1, ZNF512B, IFT80, ZBED8, IFT46, KAT2A, RNF144A, GPR148, RNF170, ZNF781, RGS11, ZMYM3, ARFGEF3, ZSCAN30, SEZ6L2, NAT14, DOP1A, ZNF596, TMEM8B, CLCN6, CCDC24,
ATAT1, RNF212, CDK20, ZNF320, USP11, TMEM25, ZNF382, TTC14, WDR19, USP51, TSPYL2, NAA40, BICD1, ACVR2B, TRIM52, TBC1D24, ARMCX2, PRR36, KHDC1, ANKS6, ADAM22, RNF215, RUFY3, CCDC148, ERCC3,
SPEF2, SLC25A14, MADD, KSR2, ZSCAN18, HSF4, QSOX2, LRRC74BNL, WBP1, MTA1, GRIK2, DFFB, ZNF251, PTOV1, SRSF5, AP3B2, CCDC191, CACNA1B, NEURL4, PRMT7, PCDHA11, RTEL1, MIF4GD, AMER3, CPSF6,
LRP2BP, ZBTB46, CCDC30, DISP2, ZNF75A, ZSWIM5, BEGAIN, WDR59, ZNF814, ZNF551, TBCK, SPTAN1, PHEX-AS1, CHRAC1, BPTF, IDUA, TRPM3, CRMP1, SPIRE2, FGF17, ABCC10, MYT1, CRTC1, APBB3, NOXA1
